Organism: Xenopus laevis
Source: Gene Ontology annotations
Aspect: biological process
Evidence codes: IEA electronic annotation; IMP mutant phenotype; ISS sequence or structural similarity; TAS traceable author statement

Genes annotated directly (4):
- fzd5.S (frizzled class receptor 5 S homeolog): acts upstream of or within, TAS PMID:16854977
- gnl3.L (guanine nucleotide binding protein-like 3 (nucleolar) L homeolog): acts upstream of or within, ISS
- meak7.L (MTOR associated protein, eak-7 homolog L homeolog): acts upstream of or within, ISS
- nkx3-1.S (NK3 homeobox 1 S homeolog): acts upstream of or within, IMP PMID:12454933

Genes annotated directly: acts upstream of or within, IEA (27):
- erbb4.L (erb-b2 receptor tyrosine kinase 4 L homeolog)
- tial1.S (TIA1 cytotoxic granule-associated RNA binding protein-like 1 S homeolog)
- pid1.S (phosphotyrosine interaction domain containing 1 S homeolog)
- erbb2.L (erb-b2 receptor tyrosine kinase 2 L homeolog)
- sav1.S (salvador family WW domain containing protein 1 S homeolog)
- atg13.S (autophagy related 13 S homeolog)
- sav1.L (salvador family WW domain containing protein 1 L homeolog)
- birc6.L (baculoviral IAP repeat containing 6 L homeolog)
- birc6.S (baculoviral IAP repeat containing 6 S homeolog)
- atg13.L (autophagy related 13 L homeolog)
- dnaja3.S (DnaJ heat shock protein family (Hsp40) member A3 S homeolog)
- arg1.L (arginase 1 L homeolog)
- nacc1.L (nucleus accumbens associated 1, BEN and BTB (POZ) domain containing L homeolog)
- erbb2.S (erb-b2 receptor tyrosine kinase 2 S homeolog)
- tial1.L (TIA1 cytotoxic granule-associated RNA binding protein-like 1 L homeolog)
- jag1.L (jagged 1 L homeolog)
- jag1.S (jagged 1 S homeolog)
- nacc2.S (NACC family member 2, BEN and BTB (POZ) domain containing S homeolog)
- shh.L (sonic hedgehog L homeolog)
- col18a1.L (collagen type XVIII alpha 1 L homeolog)
- erbb4.S (erb-b2 receptor tyrosine kinase 4 S homeolog)
- col18a1.S (collagen type XVIII alpha 1 S homeolog)
- nacc1.S (nucleus accumbens associated 1, BEN and BTB (POZ) domain containing S homeolog)
- dnaja3.L (DnaJ heat shock protein family (Hsp40) member A3 L homeolog)
- pid1.L (phosphotyrosine interaction domain containing 1 L homeolog)
- nacc2.L (NACC family member 2, BEN and BTB (POZ) domain containing L homeolog)
- shh.S (sonic hedgehog S homeolog)

Further genes annotated to more specific terms (99):
sh3bp4.L, pds5b.L, rnf10.S, ptk2b.S, fgfr4.L, vegfc.S, fgfr3.L, dlec1.L, itgb3.L, cops9.S, gdf6.L, extl3.S, pdgfb.S, fgfr2.L, sox17a.L, tmem127.S, mturn.S, extl3.L, cd28.S, shcbp1.L, bmp7.S, slc35f6.S, flcn.S, fgfr1.L, pds5b.S,
pten.L, shcbp1.S, smyd2.L, foxg1.L, ovol2.L, vegfc.L, slc39a9.S, il34.L, ago3.L, smyd2.S, dhx9.L, ereg.S, il34.S, rb1cc1.S, ptn.S, sh3rf1.S, pten.S, pdgfa.S, apc.S, ptn.L, fgfr4.S, garem1.S, fgf1.L, rbpms2.S, id2.L,
fgf9.S, il11.S, ctnnbip1.S, ovol2.S, pak3.L, ptgir.L, kdm1a.L, egfr.S, kat7.L, tgfa.L, lyn.L, nbn.L, ptk2.L, rela.L, ctnnbip1.L, btg1.S, cd28.L, akt1.S, tgfa.S, rb1cc1.L, fgfr2.S, rassf10.L, id2.S, igf2.L, sh3bp4.S,
egfr.L, fgfr3.S, bmp7.L, pdgfa.L, slc39a9.L, tfap2b.L, apc.L, igf2.S, tmem127.L, slc35f6.L, XB5893022.L, jak2.L, pdgfb.L, ptk2b.L, vsig4.L, tipin.L, clcf1.S, bmpr2.S, ptk2.S, cnot7.S, fgf3.L, ptgir.S, clcf1.L, ereg.L

GO term: regulation of cell population proliferation
Any process that modulates the frequency, rate or extent of cell proliferation.
Identifier: GO:0042127
Parent terms: is a regulation of cellular process
Regulates: regulates cell population proliferation
Child terms with annotated genes: positive regulation of cell population proliferation (59); negative regulation of cell population proliferation (32); regulation of mesenchymal cell proliferation (1); regulation of fibroblast proliferation (2); regulation of smooth muscle cell proliferation (5); regulation of epithelial cell proliferation (8); regulation of cardiac muscle cell proliferation (1); regulation of glial cell proliferation (1); regulation of leukocyte proliferation (4); regulation of stem cell proliferation (2); regulation of neural precursor cell proliferation (8)
